Gene list: Pancreas-t Cell
Species: Homo sapiens
Database: Enrichr library Tabula Sapiens
Set type: marker genes of a cell type
Resource: https://tabula-sapiens-portal.ds.czbiohub.org/

Genes (100):
RPL12, MT-ND2, RPS11, MT-ND5, HLA-B, RPL6, RPL34, RPS18, RPS13, RPL27A, RPS21, CCL5, MT-ND4, MT-CYB, CD2, RPS5, RPL26, RPL13A, RPL11, RPS29, RPS19, RPL21, RPS6, RPS24, REG1A,
TMSB4X, RPL35, S100A4, RPL5, RPS25, RPL35A, RPL30, CLPS, MT-ND1, RPS7, RPS3A, RPL3, VIM, TPT1, RPL9, RPL18A, EEF1B2, UBA52, RPS28, MT-ATP6, RPL39, RPL15, FTL, RPS15, RPL18,
RPLP0, ATP5F1E, RPS16, RPS3, MT-ND3, RPL29, RPS15A, RPS8, FAU, RPL28, RPL8, PTMA, TMSB10, RPL41, RPLP2, MT-CO2, MT-CO1, B2M, RPS20, RPS27, RPL36, RPL10A, RPL19, EEF1A1, RPS4X,
BTG1, RPL27, RPL32, IL7R, RACK1, RPLP1, RPL23A, RPS10, RPL37A, RPS14, MYL12A, RPS2, NACA, RPS23, RPL38, RPS27A, RPL7A, RPL37, RPS9, MT-CO3, HLA-C, TXNIP, PRSS2, RPL14, RPSA
